Organism: Homo sapiens
Source: Probes & Drugs

Targets (6):
- GSK3A (glycogen synthase kinase 3 alpha): biochemical pActivity 6.63
- GSK3B (glycogen synthase kinase 3 beta): biochemical pActivity 6.63
- MAP3K12 (mitogen-activated protein kinase kinase kinase 12): inhibitor; biochemical pActivity 5.82
- MAPK11 (mitogen-activated protein kinase 11): inhibitor; biochemical pActivity 5.71
- NUAK1 (NUAK family kinase 1): inhibitor; biochemical pActivity 5.7
- NUAK2 (NUAK family kinase 2): inhibitor; biochemical pActivity 5.87

Compound: SB-734909
